xylosylprotein 4-beta-galactosyltransferase activity
Macaca mulatta, Gene Ontology annotations

Catalysis of the reaction: UDP-galactose + O-beta-D-xylosylprotein = UDP + 4-beta-D-galactosyl-O-beta-D-xylosylprotein.

Identifier: GO:0046525
Synonyms: UDP-galactose:xylose galactosyltransferase activity
Parent terms: is a UDP-galactosyltransferase activity; is a catalytic activity, acting on a glycoprotein
Aspect: molecular function
Evidence codes: IBA biological aspect of ancestor; IEA electronic annotation

Genes annotated directly (1):
- B4GALT7 (beta-1,4-galactosyltransferase 7): enables, IBA; IEA
